# membraneless organelle assembly

Organism: Canis lupus familiaris
Source: Gene Ontology annotations
Aspect: biological process
Evidence codes: IEA electronic annotation

The aggregation, arrangement and bonding together of a set of components to form a non-membrane-bounded organelle.

Genes annotated directly: involved in, IEA (7):
ALKBH5, CAPRIN1, JMJD6, LIAT1, LSM14B, PSPC1, WNK1

Further genes annotated to more specific terms (284):
LOC102154136, WDR62, LOC106559170, ATXN2L, KIFC1, PPAN, PIBF1, HJURP, PDGFRB, ZNF574, RTTN, POC5, NDC80, PATL1, PPP2R1B, AURKC, CETN1, RPS19, TUBGCP3, TMOD4, TFB1M, NEB, TUBGCP4, CSDE1, MYPN,
MYBPHL, LOC612779, CENPW, NIP7, UHRF1, TMOD3, KASH5, LMOD1, RPS14, POGZ, CCP110, RACGAP1, SIX4, MRM2, AUP1, MYOZ2, CENPA, A0A8I3PVT0, WRAP73, TNNT1, AGO2, DLGAP5, EFL1, CENPC, HAUS8,
HAUS6, KIF11, TNNT3, EZR, INCENP, ZFYVE1, MIS12, CENPO, CCDC57, IGSF22, ABRAXAS1, HAUS2, CIRBP, A0A8I3NXS2, A0A8I3P3I5, A0A8I3PE27, C9orf72, A0A8I3N3Q2, TMOD1, MOSPD2, BSCL2, LOC100687713, NEK2, CLASP2, KIF23,
MYH7, INO80, MYOM3, LOC102152698, TTN, RPS15, VIL1, DAZAP2, PROX1, ABRAXAS2, NOP2, NEURL2, RPS3, CEP295, DDB1, A0A8I3PIG4, EIF4ENIF1, TIA1, CEP72, CCDC61, LZTS2, RC3H1, PWP2, CSRP2, ABT1,
KLHL41, RPSA, WASHC5, KIF4A, NOA1, A0A8I3PQX4, CENPK, SEPTIN12, MPV17L2, DCAF13, CDK2, LMOD2, NLE1, TCAP, MYOM1, SEH1L, AAAS, A0A8I3PDC8, KIF20B, ACTN2, A0A8I3NPG2, C2CD3, DYNC1H1, HAUS5, GRB7,
SUGT1, MTG2, A0A8I3NKT5, LOC100682736, MYBPH, A0A8I3P308, DHX29, PRKDC, A0A8I3Q9G4, CENPH, BOP1, CETN2, GTPBP10, EIF5, CPAP, METTL17, MTERF3, A0A8I3MHE3, CEP152, CFLAR, GTPBP6, TUBGCP2, RPS28, RRS1, TUBGCP5,
TNRC6A, CDK5RAP2, CENPX, A0A8I3NMZ8, NASP, MTG1, PRICKLE1, CENPT, CNTROB, PTEN, KIF20A, SBDS, MYBPC3, PRRC2C, EIF5B, ACTA1, HAUS1, EIF2S1, DHX30, MPV17L, PGM5, RBFA, CENPE, PRC1, SMC1A,
MRTO4, MDN1, RBM14, DDX6, SMIM22, TPX2, PISD, CEP63, EIF1AX, RRP7, NUMA1, PLK4, TNNT2, C1QBP, PATL2, LOC119864225, CETN4, WDR1, CHEK2, FITM2, KNTC1, CSRP3, A0A8I3QX28, HAUS7, CDS1,
ATXN2, STAG2, NSUN2, LOC119865722, ITGB3BP, RPLP0, LOC100856299, NGRN, KIF3B, LOC608750, SAC3D1, KIAA0753, A0A8I3ML75, TRAF7, FHOD3, FLII, EIF6, MISP, MRM3, A0A8I3PI52, FASTKD2, SQLE, NOP53, HECA, NCOR1,
BRIX1, PDGFRA, MYBPC1, LSM14A, SPICE1, OIP5, CEP44, HDAC3, EIF2A, RPF2, MAPRE3, MYOM2, DHX37, ZNF207, MYBPC2, RAB11A, CASQ2, FITM1, CDS2, MAPRE1, MYL12B, DEUP1, G3BP2, A0A8I3PP26, MCAT,
EDC3, DDX28, A0A8I3MRE1, MIS18A, MZT1, CENPN, MYLK3, CCDC66, CENPP, CEP135, NEBL, TUBGCP6, CENPI, CLASP1, CEP85, MAP10, SASS6, WDR90, MALSU1, ERAL1, ARHGEF10, LMOD3, NRAP, XRCC5, NUP62,
PLEC, MYOZ3, LOC479071, CSRP1, A0A8I3NGL6, SMC3, MAP9, A0A8I3PEZ2, LOC100856351

Identifier: GO:0140694
Synonyms: non-membrane-bounded organelle assembly; non-membrane-bounded organelle formation; non-membrane-enclosed organelle assembly; non-membrane-enclosed organelle formation
Parent terms: is a organelle assembly
Child terms with annotated genes: septin ring assembly (1); myofibril assembly (51); P-body assembly (11); cytoplasmic stress granule assembly (18); ribosome assembly (70); spindle assembly (71); kinetochore assembly (25); centriole assembly (29); lipid droplet formation (11); terminal web assembly (2)
